MP_ABNORMAL_HEART_LEFT_VENTRICLE_WALL_THICKNESS
Mus musculus, MSigDB 2026.2.Mm, Mammalian Phenotype Ontology

anomaly in the depth of the cardiac wall of the heart left ventricle

Exact source: MP:0021155

Members (41):
- Cox14 (cytochrome c oxidase assembly protein 14)
- Mmp9 (matrix metallopeptidase 9)
- Gpld1 (glycosylphosphatidylinositol specific phospholipase D1)
- Tnni3k (TNNI3 interacting kinase)
- Des (desmin)
- Adm (adrenomedullin)
- Rbm20 (RNA binding motif protein 20)
- Srsf5 (serine and arginine-rich splicing factor 5)
- Rxra (retinoid X receptor alpha)
- Idua (iduronidase, alpha-L)
- Igf2r (insulin-like growth factor 2 receptor)
- Ace2 (angiotensin converting enzyme 2)
- Actn2 (actinin alpha 2)
- Serac1 (serine active site containing 1)
- Il6 (interleukin 6)
- Cav3 (caveolin 3)
- Trim54 (tripartite motif-containing 54)
- Scube3 (signal peptide, CUB domain, EGF-like 3)
- Shc1 (src homology 2 domain-containing transforming protein C1)
- Lmod2 (leiomodin 2 (cardiac))
- Fkbp1a (FK506 binding protein 1a)
- Shroom3 (shroom family member 3)
- Lamp2 (lysosomal-associated membrane protein 2)
- Fkbp1b (FK506 binding protein 1b)
- Nos3 (nitric oxide synthase 3, endothelial cell)
- Mrgprd (MAS-related GPR, member D)
- Cav1 (caveolin 1, caveolae protein)
- Aars1 (alanyl-tRNA synthetase 1)
- Agtr2 (angiotensin II receptor, type 2)
- Tbx20 (T-box 20)
- Nkx2-5 (NK2 homeobox 5)
- Ptpn11 (protein tyrosine phosphatase, non-receptor type 11)
- Mir503hg (Mir503, Mir351, and Mir322 host gene)
- Cmtm3 (CKLF-like MARVEL transmembrane domain containing 3)
- Ecsit (ECSIT signalling integrator)
- Lbx1 (ladybird homeobox 1)
- Atp2a2 (ATPase, Ca++ transporting, cardiac muscle, slow twitch 2)
- Ldb3 (LIM domain binding 3)
- Synm (synemin, intermediate filament protein)
- Myh6 (myosin, heavy polypeptide 6, cardiac muscle, alpha)
- Klk1 (kallikrein 1)
